Organism: Homo sapiens
Source: KEA3, Cheng.PPI library
Content: binding partners compiled by Cheng and colleagues

Interacting proteins (59):
GCNT3, NRXN2, CASKIN1, TSPYL2, GRIK2, IL15RA, P2RX7, F11R, RPH3A, ELAVL1, ATP2B4, KCNA4, APBA1, CNTNAP4, ELL2, NRXN3, GLS2, CDK9, NPHS1, DLG4, SPATA2, ARIH1, SDC3, CNTNAP2, TANC1,
FCHSD2, PRKN, SDC2, PRKD2, KCNJ2, IL18, PHAF1, NRXN1, ID1, DUSP3, WNT7B, PCM1, KCNJ4, MLLT6, HGS, TRIM22, LIN7A, BNIP3L, DLG1, SDC1, ARHGEF7, PLK2, LIN7B, EP300, RAB3A,
UIMC1, TBR1, LIN7C, PPP4R3A, MARS1, EPS8, KCNJ12, EPB41, CADM1

Kinase: CASK (calcium/calmodulin dependent serine protein kinase)
